# SCF-dependent proteasomal ubiquitin-dependent protein catabolic process

Organism: Gallus gallus
Source: Gene Ontology annotations
Aspect: biological process
Evidence codes: IBA biological aspect of ancestor; IEA electronic annotation

The chemical reactions and pathways resulting in the breakdown of a protein or peptide by hydrolysis of its peptide bonds, initiated by the covalent attachment of ubiquitin, with ubiquitin-protein ligation catalyzed by an SCF (Skp1/Cul1/F-box protein) complex, and mediated by the proteasome.

Genes annotated directly (2):
- FBXL18 (F-box and leucine rich repeat protein 18): involved in, IEA; IBA
- FBXO38 (F-box protein 38): involved in, IEA; IBA

Genes annotated directly: involved in, IEA (14):
CCNF, CUL1, FBXL2, FBXL5, FBXL7, FBXO3, FBXO42, FBXO46, FBXO7, FBXO9, FBXW5, FBXW7, KIF14, RBX1

Genes annotated directly: involved in, IBA; IEA (7):
- FBXO48 (F-box protein 48)
- LOC419074 (F-box/WD repeat-containing protein 7)
- FBXO22 (F-box protein 22)
- FBXL15 (F-box and leucine rich repeat protein 15)
- FBXO31 (F-box protein 31)
- FBXW11 (F-box and WD repeat domain containing 11)
- FBXO2 (F-box protein 2)

Genes annotated directly: involved in, IBA (12):
FBXL16, FBXL8, FBXO39, POLL, SKP1, SKP2, FBXL21, A0A8V0ZH27, TRAF7, FBXL22, FBXL20, CUL5

Identifier: GO:0031146
Synonyms: SCF-dependent proteasomal ubiquitin-dependent protein breakdown; SCF-dependent proteasomal ubiquitin-dependent protein catabolism; SCF-dependent proteasomal ubiquitin-dependent protein degradation
Parent terms: is a proteasome-mediated ubiquitin-dependent protein catabolic process
